Organism: Homo sapiens
Source: ChEA3 tissue library, breast
Content: genes co-expressed with the factor in samples of this tissue

Co-expressed genes (300):
PPP1R37 RABEP2 NPDC1 RHPN1 SSPOP ROGDI PIGQ CACFD1 WBP1 CRIP2 FAAH TMEM175 CAMSAP3 TELO2 RAB40C IDUA PTOV1 ZNF768 BRF1 REPIN1 DRC4 TMC4 TMEM184A EPS8L1 RGL2
ZNF213 PRR36 RBBP8NL TJP3 AP1G2 TSC2 LRRC56 SAMD10 KCTD13 RHBDF1 PPP1R16A NOXA1 MMP17 NUMA1 RUSF1 RHOT2 WDR24 AMDHD2 CACNB3 DNASE1L2 ARHGEF16 INPPL1 SIGIRR MYL5 PIDD1
SLC25A29 NPEPL1 ZNF316 HSF4 PAK4 TNRC18 SLC2A4RG ABCA2 SPDEF RAB11FIP3 RNF31 SGSM2 HAGHL ANAPC2 MBD6 BCAM CFAP410 MTA1 HID1 NECTIN2 GATA3 SH3GLB2 LMNTD2 LMF1 P4HTM
ZNF205 ATG4B PLEKHH3 VPS9D1 METTL25B SLC49A3 FASTK PACS2 SSH3 LRCH4 SPATA20 ARRDC1 MACROD1 CRACR2B ABHD11 PGAP6 NME3 ZBTB7B TRPM4 RING1 ZC3H3 LLGL2 CLCN7 ACAP3 NHSL3
PRSS22 TAF1C TCEA2 SHC2 AKT1 FAM234A TNK2 CERS4 ZNF692 PNKP CTBP1 NAA60 RARA FBRS RASSF7 GAA IFT140 SIX5 ATP13A1 SYNE4 LMTK3 BICDL2 DMPK SCNN1D GPR137
PLPPR2 PWWP2B REEP6 CPLX1 TBC1D10B SLC4A2 TP53I11 TRAPPC14 IQCE E4F1 DPP7 CNKSR1 RAB26 SLC26A1 C20orf204 D2HGDH SREBF1 DGKQ DTX3 KIFC2 MYO15B DNAJC4 APBB3 LAMA5 RAB17
PNPLA7 ULK1 GRIN1 HMG20B WASH7P AJM1 PFKL ADGRL1 SPPL2B ZER1 WASH2P CORO1B FBXL19 MAPK8IP3 MGRN1 CCDC159 ERBB3 MMP25 RABL6 PPIL2 GRK2 LIME1 ZBTB42 ZFPM1 EME2
SLC67A1 PCED1A HDAC10 KIF12 MAP3K11 CUL7 GLI4 ZNF687 OBSL1 ZFTRAF1 GAK RNF208 AC093838.4 INTS1 SH3GL1P3 PPP1R13B NME4 PARP10 CCDC78 SACK1E ADAMTS13 GET4 SHARPIN SPATA2L DDR1
HDHD3 MZF1 CNNM3 SNAPC4 ZNF865 HEXD KCNC3 CISH MED25 WASH3P ZNF512B HOOK2 SGSH AKAP8L DVL3 GSE1 ESRP2 FOXA1 CGN IRX5 AC005077.14 GPS1 TKFC ZNF444 TEAD3
VPS37C TUT1 ARFGAP1 OGFR SRMS B4GALNT4 NECAB3 DCST2 KRTAP5-1 SELENBP1 PRSS8 ABHD16B LRSAM1 EPN3 ZBTB48 CHKB-CPT1B UBALD1 TRPT1 WDR90 WFS1 RTEL1-TNFRSF6B FIZ1 CLDN3 BICRA CHMP1A
TRIM3 USP20 ARSD CYB561 LTBP3 FBXW4 SEZ6L2 ELMO3 RXRA AMH PLEKHA6 ASB16 TM7SF2 ATP6AP1 YPEL3 ARHGAP8 CRIPAK DBNDD1 C1orf159 FOXO6 MIB2 TP53I13 R3HDM2 SLC29A2 TSPAN15
LRRC26 CSAD AC138969.4 NBEAL2 GDI1 CLASRP EHMT2 FCSK ADCY6 PIAS3 CAPN15 ACVR1B PPDPF TRMT2A CCS CPT1B PCNX3 STARD10 FBP1 MICALL2 MAMDC4 ENKD1 PILRB RPS20P33 PPP1R26

Transcription factor: ZNF467 (zinc finger protein 467)
